Organism: Arabidopsis thaliana
Source: Gene Ontology annotations
Aspect: molecular function
Evidence codes: IBA biological aspect of ancestor; IEA electronic annotation; TAS traceable author statement

Genes annotated directly (2):
- AT2G31580: enables, TAS PMID:20660484; IEA; IBA
- AT2G32320: enables, TAS PMID:20660484; IEA; IBA

GO term: tRNA guanylyltransferase activity
Catalysis of the posttranscriptional addition of a guanyl residue to the 5' end of a tRNA molecule; observed for His tRNAs.
Identifier: GO:0008193
Parent terms: is a RNA guanylyltransferase activity; is a catalytic activity, acting on a tRNA
